Gene list: sca1
Species: Homo sapiens
Database: Harmonizome dataset GeneRIF Biological Term Annotations
Set type: biological term
Association: gene-biological term associations from literature-supported statements describing functions of genes
Measurement: association by literature curation

Genes (8):
HSF1 ATXN1 ATXN7 ATXN3 CASP3 ATN1 ATXN2 MIR34A
